# Clptm1l

Organism: Mus musculus
Source: miEAA, NPInter mature

microRNAs (21):
- mmu-miR-291a-3p
- mmu-miR-1197-3p
- mmu-miR-30a-3p
- mmu-miR-30c-2-3p
- mmu-miR-1894-3p
- mmu-miR-669n
- mmu-miR-879-3p
- mmu-miR-302b-3p
- mmu-miR-302c-3p
- mmu-miR-1b-5p
- mmu-miR-30e-3p
- mmu-miR-297a-5p
- mmu-miR-30d-5p
- mmu-miR-302a-3p
- mmu-miR-295-3p
- mmu-miR-297c-3p
- mmu-miR-291b-3p
- mmu-miR-1948-3p
- mmu-miR-297b-3p
- mmu-miR-30b-3p
- mmu-miR-384-3p
